GO term: establishment of cell polarity involved in ameboidal cell migration
Species: Macaca mulatta
Database: Gene Ontology annotations
Description: The specification and formation of anisotropic intracellular organization that contributes to the self-propelled directed movement of an ameboid cell.
Identifier: GO:0003365
Parent terms: is a establishment of cell polarity; part of ameboidal-type cell migration
Aspect: biological process
Evidence codes: IBA biological aspect of ancestor

Genes annotated directly (3):
- AMOT (angiomotin): involved in, IBA
- A0A5F7ZUN3: involved in, IBA
- AMOTL1 (angiomotin like 1): involved in, IBA
